Organism: Homo sapiens
Source: Alliance of Genome Resources disease annotations
Evidence codes: IAGP association of genotype and phenotype

Associated genes (1):
- NEUROD1 (neuronal differentiation 1): implicated, IAGP

Disease: maturity-onset diabetes of the young type 6
A maturity-onset diabetes of the young that has material basis in heterozygous mutation in the NEUROD1 gene on chromosome 2q31.
Identifier: DOID:0111104
Synonyms: maturity-onset diabetes of the young, type VI; MODY6; MODY, type 6
Parent terms: is a maturity-onset diabetes of the young
